Organism: Danio rerio
Source: Gene Ontology annotations
Aspect: biological process
Evidence codes: IBA biological aspect of ancestor

Genes annotated directly (1):
- adh5l (alcohol dehydrogenase 5-like): involved in, IBA

GO term: formaldehyde catabolic process
The chemical reactions and pathways resulting in the breakdown of formaldehyde (methanal, H2C=O), the simplest aldehyde.
Identifier: GO:0046294
Synonyms: formaldehyde breakdown; formaldehyde catabolism; formaldehyde degradation; methanal catabolic process; methanal catabolism
Parent terms: is a small molecule catabolic process; is a aldehyde catabolic process; is a formaldehyde metabolic process; is a cellular detoxification of aldehyde
